Autosomal recessive spastic paraplegia type 76
Homo sapiens, Orphanet rare diseases and associated genes

Autosomal recessive spastic paraplegia type 76 is a rare, complex hereditary spastic paraplegia characterized by adult onset slowly progressive, mild to moderate lower limb spasticity and hyperreflexia, resulting in gait disturbances, commonly associated with upper limb hyperreflexia and dysarthria. Foot deformities (usually pes cavus) and extensor plantar responses are also frequent. Additional features may include ataxia, lower limb weakness/amyotrophy, abnormal bladder function, distal sensory loss and mild intellectual deterioration.

Identifier: ORPHA:488594
Parent terms: is a Autosomal recessive complex spastic paraplegia

Associated genes (1):
- CAPN1 (calpain 1): disease-causing germline mutation(s) (loss of function), PMID:201727153400
